positive regulation of platelet formation
Mus musculus, Gene Ontology annotations

Any process that activates or increases the frequency, rate or extent of platelet formation.

Identifier: GO:1905221
Synonyms: positive regulation of platelet extrusion; up regulation of platelet extrusion; up regulation of platelet formation; up-regulation of platelet extrusion; up-regulation of platelet formation; upregulation of platelet extrusion
Parent terms: is a positive regulation of cell morphogenesis; is a positive regulation of myeloid cell differentiation; is a regulation of platelet formation
Regulates: positively regulates platelet formation
Aspect: biological process
Evidence codes: IMP mutant phenotype; ISO sequence orthology

Genes annotated directly (2):
- Mpl (Mpl proto-oncogene, thrombopoietin receptor): involved in, ISO
- Prkdc (protein kinase, DNA activated, catalytic polypeptide): involved in, IMP PMID:32103174
